# meiotic sister chromatid cohesion

Organism: Candida albicans SC5314
Source: Gene Ontology annotations
Aspect: biological process
Evidence codes: IBA biological aspect of ancestor; IEA electronic annotation

The cell cycle process in which sister chromatids of a replicated chromosome are joined along the entire length of the chromosome during meiosis.

Genes annotated directly (2):
- RAD32 (DNA-directed DNA polymerase eta): acts upstream of or within, IEA
- RTS1 (protein phosphatase 2A regulatory subunit): involved in, IBA

Further genes annotated to more specific terms (4):
BUB1 CDC5 PPH21 TPD3

Identifier: GO:0051177
Parent terms: is a sister chromatid cohesion
Child terms with annotated genes: maintenance of meiotic sister chromatid cohesion (4); meiotic sister chromatid cohesion, centromeric (4)
